Relations of Saccharomyces cerevisiae SYS1 in curated interaction databases, through Pathway Commons

SYS1 interacts with ADH1 (IntAct) [PMID 16429126]; ARL3 (BioGRID) [PMID 15077114]; CCR4 (BioGRID) [PMID 29158339]; LSM8 (IntAct/BioGRID) [PMID 10900456]; RPL27A (IntAct) [PMID 16429126]; RPL30 (IntAct) [PMID 16429126]; RPL5 (IntAct) [PMID 16429126]; RPL7A (IntAct) [PMID 16429126]; RPS17A (IntAct) [PMID 16429126]; SSA2 (IntAct) [PMID 16429126]; TRA1 (IntAct) [PMID 16429126]; XRN1 (IntAct) [PMID 16429126].